POLR3GL (Homo sapiens): relations recorded in MSigDB transcription factor motif sets

POLR3GL has its expression controlled by MAZ; MYOD1; MYOG; NR1H4; PAX2; PDX1; REPIN1; RFX1; TCF3; VSX1.